rno-miR-449a-3p
Rattus norvegicus, miRDB v6.0

Method: targets predicted by MirTarget, scored from 50 to 100; a score above 80 is most likely real

Predicted targets, score 80 to 90 (20):
Ap1s2, Ckap2, Cpsf6, Ctcf, Eif1a, Fam168b, Map3k7, Mdfic, Mrpl50, Nr4a3, Nrip1, Olfm5, Pcmtd2, Setd7, Srsf2, Tal2, Tmem106b, Tpd52l3, Ythdf3, Zfp703

Predicted targets, score 90 to 100 (6):
- C13h1orf21 (similar to human chromosome 1 open reading frame 21)
- Dhh (desert hedgehog signaling molecule)
- Sar1b (secretion associated, Ras related GTPase 1B)
- Scel (sciellin)
- Tmub2 (transmembrane and ubiquitin-like domain containing 2)
- Ubxn2a (UBX domain protein 2A)

Transcript models since retired from RefSeq, score 80 or more (1):
- NM_001034936
